Organism: Dictyostelium discoideum
Source: Gene Ontology annotations
Aspect: molecular function
Evidence codes: IBA biological aspect of ancestor; IEA electronic annotation

Genes annotated directly (1):
- DDB_G0284557 (gluconate kinase): enables, IEA; IBA

GO term: gluconokinase activity
Catalysis of the reaction: D-gluconate + ATP = 6-phospho-D-gluconate + ADP + 2 H+.
Identifier: GO:0046316
Parent terms: is a kinase activity; is a phosphotransferase activity, alcohol group as acceptor
